Organism: Sus scrofa
Source: Gene Ontology annotations
Aspect: biological process
Evidence codes: IBA biological aspect of ancestor; IEA electronic annotation; ISS sequence or structural similarity

Genes annotated directly (4):
- TMEM108 (transmembrane protein 108): involved in, IBA; IEA
- SOD1 (superoxide dismutase 1): involved in, IEA
- PAFAH1B1 (platelet activating factor acetylhydrolase 1b regulatory subunit 1): involved in, IBA
- NEFL (neurofilament light chain): involved in, IEA; ISS

Further genes annotated to more specific terms (4):
- DLG2 (discs large MAGUK scaffold protein 2)
- ACTR10 (actin related protein 10)
- MAP1A (microtubule associated protein 1A)
- KIF1C (kinesin family member 1C)

GO term: retrograde axonal transport
The directed movement of organelles or molecules along microtubules from the cell periphery toward the cell body in nerve cell axons.
Identifier: GO:0008090
Synonyms: retrograde axon cargo transport
Parent terms: is a axonal transport
Child terms with annotated genes: retrograde axonal transport of mitochondrion (1); retrograde axonal protein transport (2); retrograde neuronal dense core vesicle transport (1)
